Regulation of Homotypic Cell-Cell Adhesion
Homo sapiens, Harmonizome dataset Reactome Pathways 2024

Any process that modulates the frequency, rate, or extent of homotypic cell-cell adhesion. (Gene Ontology, GO_0034110)

Link: https://reactome.org/PathwayBrowser/#/R-HSA-9759476
Set type: pathway
Association: protein-pathway associations from curated pathways
Measurement: association by literature curation

Genes (31):
ZEB2 CTNNA1 ANGPTL4 HEYL CTNNB1 CDH11 SNAI1 AGO3 CDH24 TNRC6A SP1 AMOT HOXC8 BHLHE22 ZC3H12A ILF3 SOX10 JUP CTNND1 MOV10 FOXF1 AGO4 TNRC6B CDH19 CDH8
ADAM19 ADAM33 AGO2 TNRC6C AGO1 PRDM8
